Organism: Homo sapiens
Source: Harmonizome dataset WikiPathways Pathways 2014
Set type: pathway

Genes (161):
ACADM, ADCYAP1, ADCYAP1R1, ALDOA, AQP4, AR, ASCL1, ATP1A3, AVP, BDNF, BHLHE40, C4A, C4B, CASP3, CAV3, CC2D1A, CDCA7L, CEBPB, CHAT, CHRFAM7A, CHRM2, CHRNA4, CHRNA7, CHRNB2, CHRNB4,
CPT1A, CREB1, CREBBP, CREM, CTCF, CTNNB1, CXCL8, DDC, DEAF1, DLX2, ECE1, EGR1, EN1, EP300, ESR2, FEV, FMO3, FOXM1, G6PC1, GABRA1, GAPDH, GATA2, GATA3, GCK, GJA1,
GNB3, GPD1L, GRIN1, HADHA, HADHB, HDAC1, HDAC9, HES1, HES5, HIF1A, HSP90B1, HSPD1, HTR1A, HTR2A, HTR3A, IL10, IL13, IL1A, IL1B, IL1RN, IL6, IL6R, JUN, KCNH2, KCNJ8,
KCNQ1, LMX1B, MAOA, MAP2, MAZ, MBD1, MECP2, MEF2C, MIR130A, MIR16-1, MIR210, MIR3652, MYB, NANOG, NEUROD1, NFKB1, NFKB2, NFYA, NGF, NKX2-2, NKX3-1, NOS1AP, NR3C1, NTRK2, PAH,
PBX1, PHOX2A, PHOX2B, PKNOX1, PLP1, POU2F2, POU3F2, POU5F1, PPARGC1A, PPARGC1B, PRKACA, PRKACB, PRKAR1A, PRKAR1B, PRKAR2A, PRKAR2B, REST, RET, RORA, RUNX3, RYR2, SCN3B, SCN4B, SCN5A, SLC1A3,
SLC25A4, SLC6A4, SLC9A3, SNAP25, SNTA1, SOX2, SP1, SP3, SPTBN1, SST, SSTR1, SSTR2, TAC1, TACR1, TCF3, TF, TH, THRB, TLX3, TNF, TP73, TPH1, TPH2, TPPP, TSPYL1,
VAMP2, VEGFA, VIPR1, VIPR2, YBX1, YWHAB, YWHAE, YWHAG, YWHAH, YWHAQ, YWHAZ

Gene list: SIDS Susceptibility Pathways(Homo sapiens)
Link: http://www.wikipathways.org/instance/WP706_r80056
